microRNA set: AUCAGUU
Species: Mus musculus
Database: miEAA, miRBase Seed family mature

microRNAs (1):
mmu-miR-217-3p
